Transcription factor: E2f2 (E2F transcription factor 2)
Species: Mus musculus
Database: DoRothEA
Confidence scale: A (highest, curated) to E (lowest, predicted from motifs or co-expression)

Confidence A, positive mode of regulation (14):
Cdca4 Cdc6 Mcm7 Mcm10 Mcm5 Plk1 Mycn Cdt1 Cdca7 E2f1 Asf1b Mcm6 Map3k5 Plk4
